microRNA set: ribonucleoside-diphosphate reductase activity thioredoxin disulfide as acceptor
Species: Homo sapiens
Database: miEAA, miRPathDB GO Molecular function mature

microRNAs (2):
hsa-let-7a-5p hsa-let-7c-5p
